Organism: Homo sapiens
Source: Enrichr library Rummagene signatures
Set type: gene sets mined from supplementary tables of open-access papers
Resource: https://rummagene.com/

Labelled down (378):
CUBN, UGT1A1, STARD10, HECTD1, TPTE2, RIPPLY1, CCPG1, PLCD4, WDFY3, NMT1, GIMAP8, IFNA1, DLL1, RO60, FBXW11, COL5A3, ZNF853, LRP2, KIR2DL2, KIR2DS2, RNF38, UBAP2L, CCDC171, IL17RA, POLRMT,
ARHGAP30, NUDT17, YTHDC1, NCKAP1, ADGRB1, BST2, NACC1, TCF7L2, USP29, SLC33A2, ARVCF, ANO9, EIF2AK2, CHD1, RPAP1, IQGAP2, GOLGA5, CFAP410, ICE2, NUAK1, NOP53, RUNDC3B, LTN1, ZNF718, AKAP9,
AHDC1, GRAMD2A, UBR3, CCDC66, TBL1XR1, GRIN2B, PTK7, MEMO1, KIR2DL1, MBD5, AMBP, ATP1A1, KIR3DL2, PFKFB2, IFI44L, PCOLCE, DOT1L, GIGYF2, ZNF728, PAX5, ASAH2, IGSF3, THSD7A, RCBTB1, KIAA0232,
OR4C11, IFNA5, GOPC, ATP10D, RAD21L1, MAP3K14, UBN2, INTS6, WAC, ADAMTS9, TRPM5, ECM2, BTBD9, PRSS38, GALNT18, PHF7, SPINK5, RNF146, OLFM3, ZNF490, CPD, KIR2DL4, NXPE4, ZNF708, ZNF90,
IFNA17, KIR3DL3, UGT1A3, MPHOSPH8, LARP4B, PER2, DNMT3A, IL3, COL6A6, ATP1B1, TRIP12, SLC38A3, SIK3, KIF21A, PHF21A, TERF2, AFM, SPEN, LRRFIP1, FAM168B, CTNNB1, BTN1A1, RP1L1, CTNNA3, BCL11A,
POGZ, DIP2A, MSL2, LRP6, SH2B1, TNRC18, BTAF1, ZFHX3, RAB2A, MED13, CEP295, UGT1A8, RUNDC1, ECE1, IFNA4, DSG3, SETBP1, USP15, KLB, NFKBIL1, SCUBE2, ADAM33, TUSC1, ACACB, LIG3,
CSDE1, TECTA, FBXO11, CC2D1A, ZNF595, IFI30, SLC7A7, IFNA6, DHX29, BNIP1, TSPAN17, IFNA13, PAFAH1B2, KMT2E, NRXN1, OSBPL8, MOV10, IFNA8, CSMD2, KIR3DL1, ACOX2, DST, DYRK1A, CAPN8, TRPM3,
UGT1A6, FAM91A1, LRFN2, KIR2DS5, ZFYVE26, ZMYND11, ADCY9, DDX3X, IFNA10, TPTE, KMT2C, TNRC6B, LMTK3, ANK2, IFNA7, SUCLG2, TBC1D23, PFKL, DSCAML1, COL25A1, STARD9, CTCF, SPTBN1, ZNF732, TNFRSF8,
SPAG9, URB1, BRCA1, MEGF6, KIR2DS3, IRF2BPL, PTPN13, KIR2DL5B, MYH10, TANC2, KIR3DP1, VSIG4, AMOTL1, KMT2A, SORBS1, PPP2R5D, GPRIN1, WNT9A, SMAP2, KAT6A, FARP1, NFIA, SCN2A, ZNF716, HIVEP3,
CACNA2D3, ZFP2, PHF2, PPM1D, IFNA16, UGT1A10, ARHGAP5, SRCAP, NR3C2, KIR2DP1, CDAN1, ENTR1, PHF3, PNPLA7, DDX60, IFNA21, TLK2, NAPRT, NDST4, KIR2DL3, B4GALNT1, NINL, SLC25A39, OR52M1, OR10Z1,
SPAST, ANO5, NIN, STAM, NOTCH1, WDR33, APBB1, MFRP, KAT2B, PCSK2, BRWD1, ZNF117, SPATA13, MYO1E, TBR1, PSMD12, FREM3, PCDHA13, KDM5B, ANKFN1, CDC42BPB, TOR1AIP2, WNT7B, KDM6B, UGT1A4,
CUL3, CSTF2T, CBX4, MTUS1, RNF213, PARD3B, MDN1, NFE2L3, TRIM17, RPS6KA3, MUC5B, KIR3DS1, UNC80, FOXP1, DVL3, TM4SF19, EPHB2, EFCAB5, MORC3, RIMS1, SHANK2, RANBP2, TSPAN4, ETFB, MUC21,
USP45, CHD2, KIR2DS4, KIR2DS1, SCAMP2, BRF2, CDC23, METTL26, SYNGAP1, KMT5B, SETD2, GIGYF1, DSCAM, KLHDC10, PDCD1, MYH2, VAV3, ILF2, IFNA2, IFNA14, JAKMIP1, BLTP2, NAXD, FAM8A1, MLANA,
ANKRD11, IFT88, UNC79, S100G, ADNP, UGT1A9, NF1, ZC3H4, TMEM39B, NFIB, CTTNBP2, NEDD9, PLEKHO1, ELAVL2, SKIDA1, CNOT3, L1CAM, KATNAL2, UGT1A5, DOCK5, BAZ2B, SUFU, FCRL6, HOXD1, RAI1,
ASH1L, CASP8AP2, FBH1, CMPK2, VCP, ZNF598, SLC6A8, KIR2DL5A, PINK1, REXO1, ZWILCH, ARID1B, MED13L, NBEA, FER1L5, UBR5, PSD3, CIC, TYW5, XKR6, P2RX5, ZNF726, UGT1A7, UPF3B, DIP2C,
DNAH5, CCDC87, SCP2

Set: PMC4872454-tp201630x8.xlsx-ASD DN LGD-CHD8
Study: PMC4872454
